Organism: Homo sapiens
Source: ChEA3 tissue library, retina
Content: genes co-expressed with the factor in samples of this tissue

Co-expressed genes (300):
KCTD9P5, RP11-381O7.3, HCAR1, ZNF716, SPDYE16, GTF2IP13, WT1, SNX18P3, CRACR2A, ESR2, TBC1D8, ZNF674, SLC22A20P, NSUN4, HNRNPA1P3, CCDC83, TLR2, RHEX, GTF2IP20, SYTL1, GBP6, TLL2, RP11-849H4.2, SH2D6, CD38,
CCDC200, ACP7, STAG3L3, HERC2P4, DNM1P51, GTF2IP5, CA1, PGA3, SPDYE11, RP11-427E4.1, CASP8, RP11-98J23.1, AC004076.7, SPDYE10, ADGRD2, ASCC1, LIN28A, GOLGA2P5, KLKP1, MTCO3P11, RP11-313I2.10, CFAP144P1, STAG3L2, FCRL1, SOD2,
TAF8, RP11-294O2.1, CCDC198, CCDC150, NME9, RP11-169L17.3, LGALS17A, MRPS5, RP11-508N22.9, AL354822.1, LRRK1, SMIM12, RP4-775C13.2, REDIC1, MRRF, SLC22A25, MTO1, ZBP1, RP11-613M10.9, SIGLEC15, RP13-726E6.2, SPDYE3, FGD2, RP11-646I6.3, GLB1L3,
ZNF7, FMO6P, RP11-323K10.1, RPS26P30, PTGES3L, COA7, NKAPP1, LILRB3, ITGAX, OR2H4P, MTND5P2, HSPBAP1, SSX5, RP11-52B19.10, CCR3, HLA-L, FCGR1BP, MYO1A, IKZF1, VNN1, ALOX12P2, KIR3DL3, CYP8B1, INSL4, CLEC3A,
GARIN2, CFAP57, BSND, TLK1P1, CHIT1, OR4K15, SACK1F, RBMY1A3P, CEACAM1, COL11A2P1, RP4-809F18.1, RP11-226E21.4, AC090960.1, MTND6P25, CYP2E1, PAXIP1, OR9H1, TMEM154, MTND4P11, SLFN14, SLC52A1, RP11-79J24.1, CFL1P1, TPTE, AQP7,
RP1-209B9.2, RP11-536P16.3, TSPY8, RASGRP4, OR5D13, CLEC4M, CEACAM18, IZUMO1, HAO1, NPAP1, AF254982.2, HNRNPH1P1, RP11-216M21.9, IGHV3OR16-15, CARINH, CLNK, RP11-326I11.1, IYD, AL360294.1, ADAP2, BNIP3P7, RP11-144M17.1, CAPN11, RP11-64D22.5, PRAMEF27,
AC004022.8, C12orf60, SLC26A9, SIDT1, GSTA10P, IGHV3-41, WDFY4, SMIM31, ALG3P1, MAS1, TCF23, ASB18, RP11-247I13.6, GTF2IP12, RP11-270B14.1, METTL8, LL22NC03-84E4.8, RP11-10F11.2, ZDHHC14, CFAP107, RP11-665E10.5, FAM197Y3, CD300LG, ZNF861P, PRSS3P3,
CLUHP8, NUBPL, RP11-72K17.2, SLC5A9, GPATCH11P1, RPS27P18, TREML1, BRDT, NOX5, FCAMR, OFD1P10Y, SLC9A2, IGFL4, RP11-557C9.1, OR9G9, CSF2RA, ORC2, RBM28, ZNF26, MAS1L, CR2, ATP6V0E1P4, RP11-736K12.1, CHP2, AHCYP5,
C5orf22, CD300E, CYP2G2P, SLC22A2, RP11-38O23.4, XXBAC-BPG299F13.16, ART2BP, CFLAR, TFPI, MTCYBP19, KRTAP15-1, ENTPD5, SNX20, MTCO3P9, EFHB, MTND2P17, OR2U2P, RP11-1277H1.3, TRAV3, GZMH, RP11-597D13.7, OR5H6, KIR3DL1, OR2H2, SLC30A3,
TGM7, RP11-474O21.2, MTND4LP31, MTND5P5, RP1-263J7.2, RP11-574E24.3, F2RL3, GAPT, POC1B, RDH16, RBMY1E, AC092601.1, LAMP3, TAAR5, UBE3D, FCRL3, MTND6P11, AC063976.7, RP3-369A17.2, ASZ1, OR2T2, RIPPLY3, SPATA31B1P, STMND1, NBPF9,
LIPC, SLC22A11, FOXL2NB, ACOXL, FCGR3B, RSU1P2, PPHLN1, DCAF4L2, SNIP1, LINC00680, SIRPB1, GP2, TMC3, PCSK5, AL365202.1, RP11-294C11.10, RP11-153I24.5, OR2R1P, MTND5P18, RASEF, SIGLEC8, CMC2, AMD1P4, DHRS2, AC007875.2,
RP11-453N18.1, OR1D2, FCAR, CTD-2311M21.2, ARMC3, RP11-925D8.3, GABPB2, SZT2, GNL2, HTR5BP, EFCAB3, OR2A9P, STK3, MTND5P23, BIN2, FBXW10, AGBL4, INKA2, SPDYE1, MTATP6P2, LILRA1, TFAP4, OR7E136P, RP5-1063M23.3, GP6

Transcription factor: NR6A1 (nuclear receptor subfamily 6 group A member 1)
